# UDP-N-acetylglucosamine-lysosomal-enzyme N-acetylglucosaminephosphotransferase complex

Organism: Gallus gallus
Source: Gene Ontology annotations
Aspect: cellular component
Evidence codes: IEA electronic annotation

A protein complex that possesses UDP-N-acetylglucosamine-lysosomal-enzyme N-acetylglucosaminephosphotransferase activity; the bovine complex contains disulfide-linked homodimers of 166- and 51-kDa subunits and two identical, noncovalently associated 56-kDa subunits.

Genes annotated directly (1):
- GNPTG (N-acetylglucosamine-1-phosphate transferase gamma subunit): part of, IEA

Identifier: GO:0070622
Synonyms: UDP-N-acetylglucosamine:lysosomal-enzyme N-acetylglucosamine-1-phosphotransferase complex
Parent terms: is a transferase complex, transferring phosphorus-containing groups; part of lysosome
